Organism: Homo sapiens
Source: Enrichr library Virus-Host PPI P-HIPSTer 2020
Set type: human proteins that interact, or are predicted to interact, with a virus or viral protein
Resource: http://phipster.org/

Genes (37):
- VARS1 (valyl-tRNA synthetase 1)
- TIMD4 (T cell immunoglobulin and mucin domain containing 4)
- BAG3 (BAG cochaperone 3)
- ARHGEF4 (Rho guanine nucleotide exchange factor 4)
- VSTM2B (V-set and transmembrane domain containing 2B)
- ELAVL1 (ELAV like RNA binding protein 1)
- ICOS (inducible T cell costimulator)
- VCAM1 (vascular cell adhesion molecule 1)
- CD8B (CD8 subunit beta)
- EVL (Enah/Vasp-like)
- CD4 (CD4 molecule)
- NPM1 (nucleophosmin 1)
- STAT3 (signal transducer and activator of transcription 3)
- EZR (ezrin)
- ATM (ATM serine/threonine kinase)
- SRC (SRC proto-oncogene, non-receptor tyrosine kinase)
- SRPK2 (SRSF protein kinase 2)
- B2M (beta-2-microglobulin)
- BRCA1 (BRCA1 DNA repair associated)
- LILRB2 (leukocyte immunoglobulin like receptor B2)
- EP300 (EP300 lysine acetyltransferase)
- FASLG (Fas ligand)
- DIAPH1 (diaphanous related formin 1)
- FMNL1 (formin like 1)
- PFAS (phosphoribosylformylglycinamidine synthase)
- SUMO1 (small ubiquitin like modifier 1)
- ICAM1 (intercellular adhesion molecule 1)
- CSNK2A1 (casein kinase 2 alpha 1)
- GRB2 (growth factor receptor bound protein 2)
- HAPLN1 (hyaluronan and proteoglycan link protein 1)
- SCN2B (sodium voltage-gated channel beta subunit 2)
- CD101 (CD101 molecule)
- FN1 (fibronectin 1)
- STAT1 (signal transducer and activator of transcription 1)
- KIR3DS1 (killer cell immunoglobulin like receptor, three Ig domains and short cytoplasmic tail 1)
- CD8A (CD8 subunit alpha)
- CTLA4 (cytotoxic T-lymphocyte associated protein 4)

Set: Human rhinovirus B84 1D
